Organism: Homo sapiens
Source: Harmonizome dataset NURSA Protein Complexes
Set type: protein complex
Association: protein-protein complex associations by identification of protein in complex recovered using IP-MS
Measurement: protein complex by immuno-precipitation followed by mass spectrometry

Genes (189):
ACTB, ACTC1, ACTL6A, AGBL5, ANLN, ANXA2, ARHGAP1, ARHGEF2, ARL1, BLTP2, CCAR2, CCT2, CCT6A, CCT7, CLASP2, CNOT9, COPZ1, CUL1, DDB1, DDX17, DDX39A, DDX3X, DDX3Y, DDX5, DDX50,
DDX52, DHX15, DNAH2, DNM2, DRG1, DSP, DYNC1H1, EEF1A1, EEF1A2, EIF2S1, EIF4A1, EIF4A2, EIF4A3, EIF4ENIF1, ENAH, EPRS1, FBXO11, FEN1, FUBP3, GAPDH, GAR1, GCN1, GTF2I, HCFC1, HDAC1,
HIP1R, HMBOX1, HNRNPA2B1, HNRNPC, HNRNPH2, HNRNPK, HNRNPM, HNRNPU, HSP90AA1, HSP90AB1, HSP90B1, HSPA1B, HSPA1L, HSPA5, HSPA6, HSPA8, HSPA9, HSPB1, HSPD1, INTS4, KARS1, KDM1A, KHDRBS1, KIF18A, KIF22,
KIF23, KPNB1, LAS1L, LCN1, LMNA, LMNB1, LRRC10, MATR3, MKI67, MRE11, MSH2, MSH6, MYLK2, NDRG1, NEB, NELFCD, NOLC1, NOP56, NPM1, NT5DC2, NUDT21, NUMA1, NUP160, P4HA1, PARP1,
PCBP1, PCBP2, PDCD6IP, PHGDH, PLOD1, PPIB, PPP1CA, PPP1CB, PPP1CC, PRDX1, PRDX2, PRDX6, PTBP1, PUF60, RACGAP1, RARS1, RAVER1, RBM25, RBM39, RBMXL1, RFC2, RFC4, RFC5, RIF1, RPA1,
RPL11, RPL12, RPL13, RPL18, RPL19, RPL27, RPL35, RPL6, RPL7, RPL7A, RPLP0, RPS16, RPS17, RPS2, RPS23, RPS25, RPS3, RPS4X, RPS4Y1, RPS8, RUVBL1, RUVBL2, RXRB, SEPTIN2, SEPTIN7,
SEPTIN9, SF3B3, SFR1, SIMC1, SKP1, SLC16A12, SMARCC1, SMARCC2, SMC1A, SMC3, SPTAN1, SRSF7, SUB1, SYNPO2, TANC2, TARBP1, TARDBP, TBK1, TIMM44, TOP1, TOP2A, TOP2B, TRIM28, TRIP13, TUBA1B,
TUBA3E, TUBAL3, TUBB, TUBB3, TUBB4B, U2AF1, U2AF2, UMPS, VASP, VIM, WAPL, XPO1, XRCC6, YWHAE

Gene list: BL2001 (RIF1)
